Transcription factor: GRHL1 (grainyhead like transcription factor 1)
Species: Homo sapiens
Database: ChEA3 tissue library, cervix
Content: genes co-expressed with the factor in samples of this tissue

Co-expressed genes (300):
TRAV23DV6, IGHV3OR15-7, TRAJ3, AC005794.1, IGHV3-35, TRAV2, TEDDM2P, TRBV24-1, IGHV3-22, MRPS17P5, TRBJ2-6, TRBV6-2, DSC2, IGHV1-14, PPP2R2DP1, RP11-427P5.2, TTC22, ARSH, TRAJ33, HINT2P1, ADAD1P2, TMPRSS2, PIGR, RP11-521A24.1, IGHJ2P,
IGLV10-54, IGHV1-69, DSG3, E2F4P1, TRAJ51, BPIFB2, DDX39BP1, RP11-34P13.16, APLNR, CRCT1, SERPINB12, KRTAP10-1, CTD-2193P3.1, RHCG, TRBV3-1, RP11-428I12.1, SPRR2C, IGHV3OR16-8, SALL3, GPR149, AC136616.2, NANOGP2, CERS3, TRAJ9, IGHV3-38,
RP11-61D1.2, CD8B2, IGHV1-3, SLC10A6, IGLV7-46, IGHV3-64, KRT24, A2ML1, SERPINB13, IGLV1-36, TRAV14DV4, EDN2, AC022819.1, BUB1B-PAK6, TGM1, TRBV15, IGLV4-69, AC084290.2, PGLYRP3, KRT16, TRAJ19, CENPUP2, HSPA7, RP11-293F5.8, LCN2,
CDCA4P2, SUSD4, OR10AA1P, PIGQP1, TDRD5, C2CD4B, S100A9, ADH7, TRBV9, TRAJ1, MOGAT2, TRAV35, IGHV5-51, TMPRSS11A, CCR8, TRAJ10, IGHV1-24, BASP1P1, GIMAP1-GIMAP5, TRAJ7, RP11-159H10.4, OR13C1P, TRAV17, CYP4X1, ZBTB7C,
ZNF750, PADI3, IGKV1-32, GRHL3, TRBV3-2, RP11-3B7.7, CLCA2, MUC5AC, TRAV20, RP11-248B24.5, TRAJ5, PRSS22, PCP4L1, TRBV6-7, HIVEP3, TNFRSF4, IGHV3-16, WBP1LP1, NECTIN4, IGKV2-28, CH17-212P11.8, SIGLEC7, BMP7, CBY2, PKP1,
FGFR3, CYP4Z1, TRAJ34, GAPDHP54, KRT33A, TIAM1, TRAJ22, DENND2C, IGLJ1, GUSBP10, RP11-432I13.5, RP11-738O11.13, RP11-569G9.7, TP73, ZFHX3, RP5-1053E7.2, RAB37, PSD4, IGLV2-23, GS1-111G14.1, VWA1, IGHD3-3, TRAJ39, TRAV9-2, SULT2B1,
TRAV6, TRAV8-4, CSF2RBP1, OR10Z1, CD6, TRAV8-2, RPL36P18, TRBV4-1, KRT15, SERPINB4, RP11-756D7.1, H4C13, CRYBG2, IGHV5-78, TMPRSS4, IGLV7-43, RP11-618I10.4, TRAV10, BHLHE22, MS4A6E, LPA, MYO3A, IGLV8OR8-1, TRBV19, LLNLF-173C4.2,
IGHV3-63, IGHV7-27, SERPINB3, TRBV10-2, IGKV1D-43, RP11-231N9.1, STAB1, GPR157, DOC2B, TRBV4-2, NEXMIF, ARHGAP27, RP11-368M16.5, TRAV5, FOXE1, TRAJ28, TRAJ2, TRH, CTHRC1P1, TRAJ43, TRAJ26, SLC6A1, IGHV3-75, TNFRSF25, RPL39P28,
TRBV18, OR4H6P, ERBB3, TRBV5-6, TRAJ56, H4C6, RP11-747H7.1, RP1-37N7.6, TRBJ1-6, SPRR2A, USP17L8, RP11-404K5.3, TRAJ20, FUT3, RP11-689E3.2, GDF3, KREMEN1, ZNF185, TRAJ52, SLCO2B1, NRSN1, IGLV5-48, GGT5, CTD-2509G16.1, SFRP2,
PGLYRP4, RP11-486B10.4, DUOX1, CASZ1, IGHV3-79, IGKV1D-27, WARS1P1, TRAJ17, CTD-2619J13.1, TMC8, SOX21, PLEKHM1, TRBV2, AL137164.1, TRAJ47, IGLV3-6, CTC-550B14.10, RP11-335E14.1, LTB, IGHV1OR21-1, SMIM11P1, RP5-1050K3.3, AC006499.4, RP11-776K3.1, RP11-955H22.4,
SHROOM2P1, TSPY1, VN1R8P, USP17L21, TRBJ1-5, H3C11, TRAJ4, SGPP2, LSP1, TBC1D10A, TRAJ29, TRPM4, ALPK3, AC113618.2, JAK3, KRT6B, APOL1, FUT2, SDC1, IGHV3-66, XAGE1A, GUSBP12, DMRTA2, RP11-501H19.2, LCN1P1,
FCGBP, ADAM8, IGHJ3, TRAJ50, CNFN, RAF1P1, EPHB3, MRPS21P8, AC000111.5, CLDN4, IGHA2, TRAV36DV7, HMGB1P25, PPEF2, LLNLF-176F2.1, TOLLIP, ST14, TRAV8-6, TRDV2, TRBJ2-5, SLC26A9, NOTCH4, AC006499.3, ALOX12B, ARHGAP4
